PMC9586123-peerj-10-13986-s002.xlsx-UP FC1 5 Tat Vs control-ensID
Homo sapiens, Enrichr library Rummagene signatures

Study: PMC9586123
Set type: gene sets mined from supplementary tables of open-access papers
Resource: https://rummagene.com/

Labelled up (275):
INSIG1, PTPRD, FBXO10, TBC1D8, GPM6B, CD9, ZNF740, ABCA5, ZNF268, RAB4A, PTPRQ, RIMS2, IRAG2, ZEB2, PARP9, CSMD1, DGKB, RFPL4AL1, TNFSF10, SGCD, LZTFL1, IFI44L, NRXN3, SCN7A, IPCEF1,
PTCH2, NXF3, CFAP299, CCDC74A, KCNH8, FOXO3, DTX3L, ADAMTS9, FAR2, HGF, SLFN12L, YBEY, SLC9A2, PDE4B, SLC9A9, USP6NL, PDE1C, ASAH2, STX7, MOK, SLCO1B7, CDC25B, MC4R, FAM13A, MT2A,
SMIM14, PHF11, RFPL3, FTL, CLEC4C, UST, MYO1H, VWDE, GRIA3, RAB11FIP1, CCDC148, RERG, GAS7, MME, MT1X, PYCARD, SIPA1L2, PPM1H, KRAS, AICDA, MX1, ITM2C, SLCO4A1, TCTN2, GRIK2,
SNX19, ZNF521, SNTB1, MTUS1, CCDC91, TXNIP, PEG10, RIMBP2, NALF1, CDKN2C, FCRL5, KIAA1671, NLRP5, POLE, VNN1, RFPL2, ITPRID2, IL6, NAALADL2, CAB39L, RABGAP1L, FADS1, NUDT7, LSAMP, TENT5C,
CSGALNACT2, ZBTB20, ZNF484, SCARB2, NLRP9, AGR2, CBLB, SLFN12, ADARB1, FYN, PDP1, EBF2, PCNT, ARHGEF28, LGALS8, TLR7, TSPOAP1, FAM13C, SCUBE2, CDKN1A, NCKAP1, IFTAP, IL4I1, REL, RNF157,
NR2F2, GBP2, LHX9, ST3GAL6, WASHC3, EPSTI1, KLHL14, FUCA2, MYL1, ZNF462, DHRS2, FMN2, ASCL1, TENM1, RBFOX1, THBS4, CCDC74B, PDE3A, CYP27B1, COL4A3, MX2, STAT1, ANKFN1, HECTD4, FN1,
RRM2, RTP4, NRXN1, UNC5C, GBP1, WNT4, LRRK2, TFCP2, PLCL1, BTG1, ATL3, CPVL, UNC13D, LRP12, WSB2, PRICKLE1, ANKLE2, SIX1, TBC1D30, ODAD2, OTOGL, NLRP4, RPH3A, AQP4, PARP12,
XAF1, MAP2K6, C1S, BTG2, FCRL3, RUNX1, SLCO1B3, NFKBIA, CTSK, ODF2L, JAK1, CRADD, CHPT1, MDH1B, SLC18B1, LRRC4C, CYSLTR2, SPINK13, SVIL, PBX1, TRHDE, SETD1B, SDSL, FGF13, MNDA,
ADAM23, OAS1, ADCY2, PTTG1IP, IFI44, ATF5, KHDRBS3, SHISA9, TLR8, CDC42BPB, ROR1, BICC1, ASB9, PDGFRL, DENND5A, HMGN2, GBP3, CTDSP2, MARCOL, DNAH9, CDH18, BNC2, ZNF790, TFEC, CHODL,
SLFN5, SLCO1B1, PRKAB1, KCNMA1, NUB1, CPLANE1, TSHZ2, AP3S2, MCM3AP, MDM2, KDM6A, SCAI, NFKBID, TRIM36, MUC19, COL4A4, DENND1B, CAMK4, DPP4, CACNB2, FBXL7, RFPL1, FHL2, CCDC110, GREM2,
COL24A1, TRPM8, OAS2, ALDH1L2, FRY, SHANK2, COQ10A, RFPL4A, WWOX, KLHL42, ISG15, ARHGAP5, PYHIN1, BMP3, ZNF569, SMOC1, ASRGL1, GPRC5A, IL13RA2, ANTXR2, SLC6A14, VWA5A, MKNK2, PHLPP1, SPA17
